Organism: Mus musculus
Source: Enrichr library MGI Mammalian Phenotype 2017
Set type: genes associated with a phenotype

Genes (18):
Scn4a, Rb1, Magel2, Chat, Zfp106, Pla2g6, Ndrg1, Dmd, Notch3, Clp1, Chrne, Agrn, Hoxc10, Rrm2b, Slc18a3, Selenon, H6pd, B4gat1

Set: MP:0009417 skeletal muscle atrophy
